Compound: PD119510
Species: Homo sapiens
Database: Probes & Drugs

Targets (6):
- HRH1 (histamine receptor H1): biochemical pActivity 5.96
- HTR1A (5-hydroxytryptamine receptor 1A): cellular pActivity 6.72
- HTR1D (5-hydroxytryptamine receptor 1D): cellular pActivity 5.9
- HTR2C (5-hydroxytryptamine receptor 2C): cellular pActivity 6.82
- HTR5A (5-hydroxytryptamine receptor 5A): biochemical pActivity 8.4; cellular pActivity 8.4
- HTR7 (5-hydroxytryptamine receptor 7): biochemical pActivity 7.8; cellular pActivity 7.8
